G protein-coupled ATP receptor activity
Canis lupus familiaris, Gene Ontology annotations

Combining with ATP and transmitting the signal across the membrane by activating an associated G-protein; promotes the exchange of GDP for GTP on the alpha subunit of a heterotrimeric G-protein complex.

Identifier: GO:0045031
Parent terms: is a G protein-coupled purinergic nucleotide receptor activity
Aspect: molecular function
Evidence codes: IBA biological aspect of ancestor; IEA electronic annotation

Genes annotated directly (2):
- P2RY1 (purinergic receptor P2Y1): enables, IBA; IEA
- P2RY11 (purinergic receptor P2Y11): enables, IBA; IEA
